Organism: Drosophila melanogaster
Source: Gene Ontology annotations
Aspect: biological process
Evidence codes: IMP mutant phenotype

Genes annotated directly (1):
- Nrx-1 (Neurexin 1): involved in, IMP PMID:23352167

GO term: vitamin A transport
The directed movement any form of vitamin A into, out of or within a cell, or between cells, by means of some agent such as a transporter or pore. Vitamin A is any of several retinoid derivatives of beta-carotene, primarily retinol, retinal, or retinoic acid.
Identifier: GO:0071938
Parent terms: is a terpenoid transport; is a vitamin transport
